GO term: negative regulation of mast cell activation involved in immune response
Species: Gallus gallus
Database: Gene Ontology annotations
Description: Any process that stops, prevents, or reduces the frequency, rate, or extent of mast cell activation as part of an immune response.
Identifier: GO:0033007
Parent terms: is a negative regulation of immune effector process; is a negative regulation of mast cell activation; is a negative regulation of immune response
Regulates: negatively regulates mast cell activation involved in immune response
Aspect: biological process
Evidence codes: IEA electronic annotation

Genes annotated directly (3):
- ENPP3 (ectonucleotide pyrophosphatase/phosphodiesterase 3): involved in, IEA
- FER (fer (fps/fes related) tyrosine kinase): involved in, IEA
- PTPN6 (protein tyrosine phosphatase non-receptor type 6): involved in, IEA
